leukocyte (part 1 of 2)
Homo sapiens, Harmonizome dataset TISSUES Curated Tissue Protein Expression Evidence Scores

Any of the blood cells that are colorless, lack hemoglobin, contain a nucleus, and include the lymphocytes, monocytes, neutrophils, eosinophils, and basophils. (BRENDA Tissue and Enzyme Source Ontology, BTO_0000751)

Set type: tissue
Association: protein-tissue associations by integrating evidence from manual literature curation
Measurement: association by literature curation

Genes (3466):
PIEZO1, THEMIS, PRDM10, LAIR1, WDR55, SFSWAP, BRPF3, TMEM131L, CBFA2T2, CROCC, SCML2, VPS13B, ASF1A, ANKLE2, HMGA1, TERF2IP, TLR2, COL6A3, CEP78, SMAP2, OS9, GSTM4, SEPTIN1, KCNAB2, RNF208,
BATF3, NSL1, PCBP1, CHIT1, RAVER1, TRIM24, DLX4, DTD1, MTMR2, MT1H, KANSL1, BARD1, ASGR2, DMAP1, TIMMDC1, TNIK, PSMD1, AAK1, RASGRP4, FUT4, MGAT1, USP24, HRH4, MYC, TTC14,
MTCP1, COX6B1, RNF41, NFIA, CCL3, SEPTIN2, TTF1, PLEKHA7, ZNF213, PTPRB, TMED10, CALM2, LRWD1, OSTF1, PRTN3, LY86, CLN3, CTLA4, IQCE, XRN1, BCR, CWC27, GTF3C1, ENGASE, RFX1,
RAB11FIP1, MYO1F, AP2A1, FGFBP2, RANBP2, BCL2L11, GSDMD, DNMT1, AMPD3, ANKRD27, SLX4, C9, TAPT1, TRIM26, SMAD2, GAB2, MAP3K11, RAPGEF1, ABCB9, BICD2, ESYT1, PHF12, LCK, PRKAR2B, RPS6KC1,
USP15, ARHGEF7, WBP1, ZMPSTE24, WAPL, IL37, WDR1, PPM1D, H3-3A, AIF1, TSC1, MTUS1, MORC3, MBD3, STAP1, LCN2, MPRIP, TOM1, G3BP2, TCAIM, CA11, CD28, DENR, MCL1, CDH13,
FBRSL1, SLC6A6, MGAT2, RAD50, TM4SF19, DCLRE1C, FUBP3, NFATC1, CCT6A, BET1L, MAP1S, UBQLN1, HIPK1, UBE2O, RCC2, RBM34, ISL2, PIP4P2, SPATA2, P2RY8, FUS, TRMT61A, PARG, BRME1, RIC8A,
MCM6, BAG6, PTK2, SNIP1, PLXNB2, PGM3, PLEKHA5, KTI12, PPFIBP2, AP3B2, HSP90AA1, ZNF638, FANCE, PALB2, TLR5, THUMPD1, ZBTB20, PIAS1, LSM7, GPSM2, TRAF5, SLURP1, RAB1A, BAG4, TXNDC9,
UGT1A6, TPI1, ATXN7, STRIP1, RBM4, FARP2, GGT1, TMEM26, RPL14, NCAPD3, PAK4, ARPC1A, SUPT7L, PRKCD, ARID4B, GOLGB1, SPAG9, RBM23, LIPE, YBX3, CLIP1, HCLS1, SP110, TDRD3, FAM76B,
RABEP1, DNTTIP2, KIF1B, NCSTN, MST1, PEBP1, PON1, GPHN, ASPM, FAM8A1, LATS1, DUT, CEP170B, ARHGAP30, HGFAC, APBB1IP, SUN2, INO80, ASXL1, TMEM245, MSL3, RAB11FIP5, MKI67, SPICE1, TLK2,
SIRT3, SNRNP27, RALGAPB, WDFY4, PTPRCAP, MPZL1, ERC1, TSFM, RANGAP1, NRP1, ABCA10, SNORA29, CHMP7, TBC1D10C, HNRNPU, TCOF1, H1-10, AGT, PEX1, SIGLEC1, IL6ST, BTF3, LILRA6, PPP1R9B, FOXM1,
PIGT, DOK4, DDI2, RYR3, ITPR3, ATP5F1A, SERPINC1, SLC2A4, ZNF536, USP8, SVIL, XPO4, DHX36, POC5, MRTFA, CDK12, VPS13D, RAPH1, EAF2, PROM2, MTCL1, OTUD5, NOP14, NUF2, SURF2,
CLU, EIF3A, CHKB, KCNE1, BOK, SMARCA2, ZC3H11A, MAP4K1, C1orf198, VNN1, TAF9B, SELL, RAD23B, BANP, BCAR3, ATP11B, PNKP, KRI1, KDM3B, NTRK2, SPC24, GRN, RPS3, TXNRD1, TSC22D1,
UBXN1, ADGRE5, UGGT2, TAF4, TLE5, PFKFB3, ADAM17, ARFGAP1, UBR2, VPS13A, USP34, PSIP1, SESN1, ADH5, NAP1L1, NSUN2, RALBP1, ECM1, USP36, HSPG2, PURA, CEP192, PGM1, EEF1D, EFCAB11,
BMF, RAMAC, PPIG, ABHD17A, CD109, CCL4, RAP1GAP2, DRP2, PPP4R3A, SLC39A3, ARHGEF2, CD33, CCNH, CTR9, ALYREF, FKBP10, PDE11A, C8A, UBR1, SOX6, PSMA3, DNAJC17, BBX, TMSB4X, MRPS16,
SELPLG, KIF4A, CHAT, SSR4, ST3GAL4, TPP2, TCFL5, H4C3, LAS1L, ABCC4, NCAPH2, MDH2, MAPKAPK5, JADE1, SRPX2, BRSK2, ITGA6, HNRNPA2B1, RPS17, SCARB1, LAMP2, SNX2, LSAMP, HCK, SRRM2,
SEC22C, THEMIS2, LDHB, NFKB2, PARP3, MICAL1, RTN4, RPL28, OAS1, ATP8A1, SNX20, MLKL, NUP107, PURB, SRSF10, SF1, ANKHD1, LILRB4, AKAP1, SIGLEC14, TDRD7, NOP58, RNASE4, ETS1, HIRIP3,
ATP1A1, FARSA, POU5F1, GTF3C3, JAM3, ENPP1, RAPGEF2, DTNBP1, GORASP2, POMP, DMTF1, FREM2, NUCLEOLIN, NCBP2, KIT, CMC4, NSUN5P2, RO60, ABI3, SMARCE1, CPD, ZNF581, DDX21, CD74, APEX1,
CEP250, MAML1, ITSN1, MAST3, FLII, LGALS1, CNDP1, LDLR, MED24, AIP, C1orf174, TLE3, SETD1A, CNNM2, BRCA1, RBM5, IGHA2, HLA-DMB, NOAZFP, STK4, TOPORS, PIP4K2A, SASH3, CCDC9, EDC3,
ZHX3, SPATS2, GRM3, SHCBP1, KCTD12, PUM3, TF, CD40, SLC7A5, WNK2, AGAP2, HAUS2, SAMD1, XRN2, CHD3, CRYBG1, PRG2, LYVE1, MCRS1, RABL6, USP42, CLASP1, SASS6, ZBTB7A, SBF1,
KNL1, MACF1, CPB2, GPR132, LRG1, SCAF4, RET, CFI, JPT2, MFAP1, MIGA2, SIX6, CHD9, CTNNA1, FCGBP, SLBP, ITGA5, HDGFL3, CEBPG, RGCC, SPN, CAPN7, NET1, ITGA4, PPP1R8,
AKT2, SLC35F2, NLK, TM9SF3, GNLY, CDX2, TNFRSF10D, GZMK, NFATC2, RACK1, ADRB2, FOXO3, CDCA4, PLXND1, SEBOX, C4BPA, CSNK1G2, BOD1L1, SHKBP1, NEMF, IP6K2, RBM25, PLEKHF2, KIF2A, MALT1,
PGRMC2, CHMP4A, C2CD3, ESF1, SLC26A6, SKAP2, PRMT3, DEFB1, SMC3, TENM4, EPB41, TMX1, ATP2B1, TBCB, H4C14, HAUS6, ZNF462, CAAP1, NDUFAB1, MEPCE, WRNIP1, POLR2A, EIF3D, SNRNP70, CNOT2,
IL17RA, SCO2, SOCS1, PRKACA, APAF1, ARID1A, AGFG1, CNOT4, H4C4, RNF213, MYSM1, VAMP4, TIAM1, TNRC18, NCK1, DOCK7, CBX5, TLR1, B2M, UPF1, FGFR1, SLA, RFX5, CLEC10A, ANKRD11,
OSTM1, EIF3G, FUNDC1, LAMC1, VANGL1, MACROH2A1, PAMR1, RBM39, RBM10, FKBP15, WWOX, IL1R1, ARHGAP17, CD1D, HMGCS1, BLOC1S3, AXIN2, PHF14, SEPTIN5, TRAIP, RAB30, MAP3K10, NR1D2, EMB, LEPR,
TOMM20, KIR3DL1, PXN, RUNX1, ZKSCAN1, GSK3B, MIDEAS, CUL4B, SCN8A, H3C14, PANK4, ICE1, RASGRP1, PCIF1, LEF1, USP32, MLLT3, ANTXR1, HMGN1, NECTIN1, ZFR, SIRT2, C4B, HEBP2, PTGES3,
TMEM179B, PSMC4, PRPF3, DAGLB, ABCB10, IL18BP, CUX1, FXYD5, MPP2, EPN1, DNM1L, SEMA4D, PRDX4, ZCCHC24, LILRB1, RBM33, PDAP1, EXOSC10, TAF6, LTC4S, HELZ, FAP, TAMALIN, TNPO3, PTPRE,
MEN1, GCH1, CHEK2, KPNA1, HLTF, RPS7, KMT5C, DNTTIP1, XPA, VDAC1, GFPT1, XPO1, S100A12, PCNT, BAHD1, TMEM230, PAG1, CLECL1, GORASP1, GAK, NTRK1, TPMT, THRAP3, RFXAP, FAM120A,
MMP17, FBXW9, HLA-E, CASKIN2, SULT1A4, TOMM40, SEPTIN9, ADRA1A, DHX34, CBX8, LRR1, PHTF1, FLNA, PFDN5, AP4S1, NRBP1, SPIB, ZFC3H1, BCL11A, M6PR, MTMR14, LPAR4, BRWD1, PPP1R2, GNL1,
PREP, ROBO3, HSPA4, PPP6R2, ARHGDIB, MKNK1, TBC1D10B, CD164, FUBP1, SNAPC4, NASP, PDE12, CD7, TBC1D2B, RRP9, CAB39L, CXCL3, CDC5L, ANK1, REEP1, AKNA, PRCC, BLM, CARD11, COX6C,
KMT2B, HAUS4, CHAF1B, SKI, NUP88, CXCR5, EZH2, CD48, GOLGA8A, MAPK14, SPARCL1, CAPZA1, STX4, CASP9, TOPBP1, FCN3, NRDC, P2RX5, CD96, NFAM1, F8, CLCN6, F11, PDLIM2, ECPAS,
FAS, ELF2, PICK1, LAMP1, ERBIN, EBAG9, CDR2, DDX10, UCP2, ALDH6A1, EI24, RING1, FZR1, SFR1, DBNL, CACYBP, TENT2, SHANK3, IL2RG, ABL2, ICAM2, EIF3F, CCL3L1, ATF1, RNF169,
TCF20, ADAR, SMARCD2, SMARCC1, RPP38, PPP2R5E, TSLIG2, EIF2B5, CLEC12A, ARL6IP4, IL17A, ABCA6, PTPN11, WHR1, STXBP5, ARSK, RRP12, ARID3A, STXBP3, MAPK6, APOD, OPRL1, STX10, IL9, PHACTR3,
TBC1D12, ZNF148, SIGLEC8, SIPA1L3, ZBTB3, STRN3, SUPT6H, SYNJ2, FGB, PRKCSH, SNX29, A2M, ITGB1, MDC1, LNPEP, NBEAL2, CRTC2, TM9SF1, SNAPC5, ZYX, UBASH3A, BTN3A3, DIS3, ZNF521, NCOR2,
RPS2, TMCC1, POLA1, AZGP1, RRN3, HDAC9, ZC3H15, PCBP2, CENPT, TYROBP, ITK, ARHGEF16, CD3D, FLVCR1, ZRANB3, TFPI, FRAS1, ARID1B, TCF12, SSNA1, COPZ2, CCL17, FAT2, MPHOSPH10, MANF,
RPL7A, IL36B, CTBP1, EVI2B, DDX42, TBC1D1, WIZ, SLAMF8, CLDN12, NELFB, SRCAP, MMP12, CASP7, KCNA3, HDAC10, PATL1, ELP3, GZMH, ENSA, STUB1, SNX16, BRAF, SC5D, HRG, MRPL19,
SMG9, UBFD1, TET2, PPA2, PRPS1, MSC, PON3, METTL2B, PLCG2, MAT2B, NUP153, MADD, SIT1, GCSAM, NUCB2, F12, NELFA, DNAJA1, TNFSF11, CDS2, BIN2, ZDHHC16, PAK1, RNF34, NDC1,
KLKB1, PPM1G, CLASRP, APOH, SLC1A5, SMN2, CD99, TFE3, LDB1, CEP68, PSMB10, GOLGA5, GOPC, POGZ, ADAMTS18, THBS1, MLST8, SSH2, MACO1, ZCRB1, CEP135, HLA-DRA, CDV3, RGS1, ITGB4,
SORBS3, SLAIN2, TWF1, CCL24, SSR1, TUBB6, ZEB1, VIPAS39, PHF10, VIM, SAP30BP, SMG1, KDM5C, B4GALT2, DDX24, NUSAP1, XPR1, PSRC1, ANAPC4, TRERF1, MPC1, ARPP21, SMG7, CDC50A, DYNC1I2,
NDRG1, CHD1, IK, ING5, STIL, ACP5, SERPIND1, EIF4G1, WDR70, CRACR2B, ELMO1, H3-3B, CD9, TPRG1L, CLK3, VPS13C, AKAP11, TTR, TJP2, RBBP8, PAK2, VSIR, SMARCC2, SIRPB1, BTD,
TICRR, NOL8, CEP350, LUC7L, OSBPL3, SPTBN1, PASK, RBM14, MDN1, WDR33, ZNF609, RHBDL1, WDHD1, LAT2, E4F1, H3C15, KLK3, CEP76, SH3BGRL3, RIN2, YIF1A, TMCO1, TIMELESS, PPIL2, TLE2,
FEN1, FAM114A2, CREB1, NPHP3, TOR1AIP1, ORM2, YWHAG, TNRC6C, RC3H2, STX6, ALMS1, KIF21A, MMP8, ILF3, EGR3, ARHGAP4, SIGMAR1, COPA, ARSA, ATP7A, FLOT1, PCF11, RACGAP1, IGF2R, SIK2,
PJA1, PLBD1, SERPINA10, ZNF451, WNK1, OSBPL11, USP5, ARHGEF26, MAP3K8, RELB, NOC3L, STK26, DHX32, FUNDC2, DCP1A, CPSF7, MYO1G, MAP9, PPFIBP1, TLR9, PTPRC, CD47, SMC5, KRT19, TMC6,
PDCD5, HBEGF, ATG7, MYO7A, IRS1, FOLR1, COASY, FYN, NDRG3, NDFIP2, HACD3, NFIC, CHMP3, TBC1D22A, OASL, UTRN, CD207, NACC1, PCSK5, GTF3C4, WDTC1, RBMS2, DYNC1I1, CEP63, UIMC1,
RPS28, UBE3A, OXSR1, ABCF1, UCKL1, PPIA, SIPA1L2, LIN37, XRCC1, OSBPL8, GOLGA8B, ZFPM1, AFM, BTN3A2, PLCL2, MAP4K5, LIG1, ALDH5A1, POLE, GDE1, PMP22, N4BP2, SLC4A2, ADI1, UBE2D2,
SLC25A46, ATP6V1H, GAB3, BAZ2A, VPS26B, PRKAR1A, SETD2, ZNRF1, PRF1, MAP4, PACSIN3, DOK3, DCAF8, TRIP12, GPR171, HAUS5, TP73, NTF3, TAGLN2, RAB3GAP1, ACIN1, ATP1A2, PUM1, HNRNPK, PRNP,
TMEM126B, ATXN2, MECP2, EMILIN2, LEO1, OSCAR, FAM13A, FAM234A, SNTB2, CCL23, MBP, MTNR1A, MAP3K2, CNKSR2, DENND1B, NUCKS1, ATXN2L, CXXC5, VCPIP1, BRD1, APEH, UGT1A1, NUP160, ANKRD17, GSC,
CAD, RPTOR, AZU1, RPL17, C19orf47, CAVIN2, LAX1, IL10, IFNAR1, ZFYVE19, STRN, DNAAF10, GRAP2, NHERF1, H2BC21, DEFB119, HDAC2, LMO7, LMNB2, ADGRG6, NEK4, TRIM21, SRSF2, RNASEH2C, ZMYM2,
EPRS1, FANCD2, PRKAA1, TTLL12, ABCA7, CLASP2, ABRAXAS2, NIPA2, FCGR3B, RSBN1L, CPQ, CD2BP2, MAGEC2, CEP43, CD99L2, STK38, ITCH, ARAP1, RPF1, ITPKB, KIR2DL1, CHST15, CD244, MTREX, YEATS2,
SAE1, HDAC3, ASXL2, VAMP5, COA8, MKKS, PALLD, MMACHC, ISG20, FERMT3, MIOS, SIVA1, SP3, BRIP1, RPS6KB2, CD3G, HBB, USP16, CEP41, SRSF11, EP400, SUV39H1, SYTL1, EFHD2, AGTR1,
MYO9B, PARD3, RB1CC1, CDCA8, VAV3, POU2F2, GCFC2, SLC7A1, TNFAIP3, PDIA6, USP14, CAP1, CRTC3, BCL9, MYO5A, C3, NRM, MTMR3, TTK, MCM10, CCDC61, HLA-DQB3, SERPINB6, F5, GATAD2B,
APOF, IHH, EIF5, HEG1, WRN, SYDE2, PTPN4, ICAM3, SENP5, KAT5, DIAPH1, ADAMDEC1, RPL31, EEF1B2, LAT, EIF3B, EIF2A, GMPR2, SYNRG, PTK2B, SYNJ1, USP6NL, MYDGF, PRKAB2, ICAM1,
XRCC5, FKBP1A, TRIM39, ACOT13, SAP30, RRM2, TBC1D22B, BCL7B, YY1, SELENOH, RBM8A, MIER3, SMAD6, TP53BP2, CTSK, OLFM1, HERC2, LARP1, CTPS1, POSTN, CHTF18, H4C8, USP13, ADA, BCHE,
MIR1244-1, DHX16, HPS4, PLTP, RADIL, IL1R2, MYEF2, CHAMP1, IFI16, CEACAM1, ROBO4, MED25, PHRF1, WASHC2C, PSEN1, MED14, DNAJC5, SCAF1, GTF3C2, CAMSAP1, MYOC, ANXA6, PBRM1, MEMO1, ACBD5,
DPP4, NRTN, TSHZ3, GTF2F1, MCC, BST2, DDR1, PSMC1, BCL3, CSTF2, MYBBP1A, TMEM87A, ERI1, DGLUCY, ICAM5, ZC3H14, M1AP, RPS6KA3, ARFIP1, SRPK2, FLNB, MSX1, L1CAM, MPO, IRF2BP1,
BAK1, ZNF830, ARHGAP5, BPNT1, BANK1, ARFGEF2, NOC2L, TESPA1, SORT1, BORA, PPP1R11, ZNF687, TAF15, THNSL2, CXCL13, WDR62, SPRY2, AP2B1, TARDBP, UFD1, TFR2, UVSSA, KTN1, SRRT, GUK1,
PER1, CDK13, ANKS6, TROAP, GRIK5, CD14, PRPF38A, GCA, NCAPH, OFD1, SERBP1, EIF5B, BNIP3, LCP1, BIN1, CD59, SPAST, NPM1, RUBCN, SIRT1, SIGLEC6, UTP14A, SIGLEC10, NOSIP, KIR3DL2,
MPHOSPH9, APCS, E2F5, CASC3, CERT1, BIRC5, FBXO44, KIF22, DENND1A, PVR, MYH9, ZC3H18, NLRP1, EIF2S2, LIMD1, MINK1, PYCARD, KERA, BZW2, RPL4, ARMC10, EIF2AK2, NFIL3, RHOH, MAP2K3,
H4C5, RNF130, CPSF4, CARD19, GBE1, CNNM3, CCL4L1, CIC, ITGB2, RBL1, SERPINF2, PPP1R12A, CLUH, CABLES2, SIRPA, EDC4, CNTN4, TCL1A, CXCL11, ARHGEF6, PZP, LZTS1, PIAS2, TSC22D3, ANKRD13D,
CYP4F3, TFPT, RDH14, KDM6A, ZNF837, INTS10, IFNL3, RRP8, EXOC4, NSFL1C, RPRD2, PHLDB2, RETREG2, HJURP, CSTF3, H1-5, CHCHD3, NAIP, CSRP1, UBN1, PARP9, PLCG1, TNRC6A, PRPSAP2, NR3C1,
KPNA3, CDK7, SH3KBP1, AEBP2, NDUFB2, BCAS3, C1R, CAPG, NFATC2IP, ANAPC1, UBA5, HMGN2, CLCN7, ELAVL1, TFAM, USO1, TET1, F13B, RBM15, HBS1L, TCF4, DUSP2, CFLAR, ACBD3, DNAJC3,
SPTAN1, NEDD4L, FGA, CFAP95, EHBP1L1, UVRAG, UTP20, RRP1B, APOBEC1, SV2A, IMPDH2, HDAC1, HYOU1, HSD17B4, CHD7, LPAR5, FADD, ELK4, NFIX, ARHGAP12, CRLF3, PXK, CNTN3, JCHAIN, RIN3,
EAPP, PIK3C2B, DSC2, LCP2, GPBP1L1, RPS19BP1, SLC12A4, RIPOR2, NAB2, BZW1, STAG1, MTA1, GPD1, ERAP2, HECA, TAL1, COIL, LRBA, CANX, CXCR4, FNIP1, RAET1G, SUGP1, PUM2, MEX3B,
IFNA17, SSBP3, YBX1, RNF168, RAB3IP, TSC22D4, TRIM13, PPP3R1, TNFRSF8, PTPN13, DYNC1H1, CERK, DVL2, DDX51, SNRPA1, CHTF8, CEP57, LAMA5, PUS7, C9orf78, PRRC2A, CEP170, SMC6, SLX1A, SLAMF1,
HIRA, LIMA1, ACACA, RPL15, SLC12A7, SACS, ME2, TENT4B, CSTF2T, BPTF, C1orf35, JAKMIP1, NUP210, SAFB, GRB2, ELOA, SMC4, STK10, CXCL8, TFG, TFEB, CHST7, ZC3HC1, TLK1, AIDA,
APOC4, PIGR, FGG, MTBP, SULT1A3, UBAP2L, VNN3P, H4C9, C2CD2L, NCR2, HLA-DRB5, POLDIP3, PGK2, R3HDM1, HYAL1, NCAPG, WDR77, PHF6, FN1, APOA2, ZFAND2B, BRD9, RBL2, HEXIM1, TOR2A,
CUX2, EXOSC9, KDM2A, CCNE2, SOS1, PIAS4, RIOK2, VCPKMT, ITGAL, ATP10D, ARID4A, SLC9A1, BAP1, TYR, ST6GAL1, SYNE2, SLC12A6, NXF1, E2F1, EIF4EBP1, CPTP, ADAM10, HSPA8, JUP, PABPN1,
CLSPN, OXA1L, RCOR1, ITGAE, CNTN1, ATP5IF1, ANAPC5, LPA, DEFB118, SLC25A6, ZNF706, NAA15, NCOA7, EIF4EBP2, IKBKB, PILRB, AATF, FUCA2, PIK3CD, CFL1, PPFIA1, TXLNA, THOC1, NADK, MAP3K1,
RNF20, DOCK2, HSPA14, CDK5RAP2, CENPU, RPL37A, FETUB, ATP13A3, APOBR, KBTBD8, FCGR2C, LARP4, ZBTB21, FKBP5, HASPIN, NUFIP2, IGFBP3, FLI1, KNG1, HCAR2, OIP5, PPP1R14B, RTN4IP1, EHD1, COG6,
FMNL1, RFFL, NDUFS3, CRNKL1, HERC6, ODF2, HEATR6, CTBP2, CDK2, DNAAF2, PTPRF, BTRC, UBA7, PPIP5K2, NCKIPSD, HLA-DQB1, IBTK, PAX5, ZFP69B, CRAMP1, FASLG, RICTOR, PDHA1, ADAP2, MCM3,
MFAP4, GPLD1, HP1BP3, RSL1D1, NELFE, RANBP3, DHCR7, CWF19L2, KMT2A, PRPF40A, SMCR8, TEX2, COL6A2, TXN, KANK1, ACR, MLLT10, FXR2, WIPF1, TAF3, LTV1, KPNA2, CRTC1, YAF2, JOSD2
